# retinitis pigmentosa 97

Organism: Rattus norvegicus
Source: Rat Genome Database disease ontology annotations
Evidence codes: ISO sequence orthology

A retinitis pigmentosa characterized by onset of night blindness and visual field defects in the first decade of life, with later onset of reduced visual acuity that has material basis in heterozygous mutation in the VWA8 gene on chromosome 13q14.

Genes annotated directly (1):
- Vwa8 (von Willebrand factor A domain containing 8): ISO from OMIM; ISO from ClinVar PMID:25741868

Identifier: DOID:0061110
Synonyms: RP97
Parent terms: is a autosomal dominant disease; is a retinitis pigmentosa
